Organism: Homo sapiens
Source: ChEA3 tissue library, urinary
Content: genes co-expressed with the factor in samples of this tissue

Co-expressed genes (299):
PDHA1P1, ZMYM6, RP11-397P13.6, MASP2, AC012513.4, PP2D1, PABPC1P1, ARGFXP2, RP11-71H17.1, AC079807.3, RP1-21O18.3, OXNAD1, DNAJC19P5, EBLN2, NEK10, RP11-767L7.1, HSPE1P27, EEF1A1P32, ZNF619, RP11-330C7.3, RP5-966M1.7, HNRNPA1P68, AL353662.1, RP11-214J9.1, PRSS48,
LDHAP2, AC124914.3, MTRNR2L7, C3orf49, RP11-225N10.3, TMPPE, AC073052.1, CD160, AL365202.1, RPL6P2, FAM204BP, RP11-320P11.1, HTR5BP, RP11-216N14.7, RPL23AP40, RP11-17P16.2, RP11-557J10.3, RP11-271C24.3, RP11-315D13.1, RP1-224A6.8, BTBD8, OCLM, EIF2S2P5, FTH1P25, NGLY1,
OR7E100P, MORF4L1P1, RP11-211A18.1, AC069063.2, RP11-451F14.1, MARK2P8, AC006994.1, RPL12P20, AP000705.8, RP11-536L3.4, ASB14, DUTP1, PHB1P12, RPL17P17, NME9, RP11-182I10.1, RP11-478C1.8, FCF1P7, RPL31P20, AURKAP1, RP11-568G11.4, FTH1P24, AC006026.1, RP11-608O8.2, NAP1L4P1,
GPR52, RP11-397P13.7, MRPL53P1, RPS20P15, RP11-553D4.2, AL356289.1, PDC, POLHP1, HDAC1P2, AC023271.1, CTB-179I1.3, RP11-21M7.2, RP5-879K22.1, HSPE1P25, GGNBP1, RP11-592P9.3, TSLIG2, RPL7L1P10, RP11-27M5.1, RP11-775J23.2, CIAO2AP2, RP11-201O14.1, MYSM1, RAD51AP1P1, HSPE1P13,
HMGB3P14, RP11-537E18.1, IGHVII-28-2, EEF1A1P25, AC104651.3, SETP10, RP4-635A23.3, RPS26P21, NDUFAF4P4, AC018463.4, EEF1B2P7, RP11-529H22.1, RMP64, PTPN2P1, HMGB3P9, RP11-539G18.1, CBX5P1, RP11-475E11.2, RP11-10L12.2, AC019070.1, RPSAP16, TM4SF20, GAPDHP33, AC104058.1, ELOCP19,
AC144530.1, RP11-456P18.2, RP11-182I10.2, RP11-767N6.2, RP11-101O6.2, DDX50P1, ABCG5, AC093826.1, EEF1B2P8, RP11-39E3.5, NPM1P29, AC017078.1, RP11-311B14.1, RP11-588L15.1, RP11-690I21.1, HNRNPA1P39, RP11-744O11.2, CENPC, TSPYL6, RP11-453E17.4, RP11-46A10.8, RP11-39E3.4, MTATP6P26, ANAPC1P1, RPL7P17,
RP11-159F24.2, GCC2, ATXN7, HSPA8P19, WDR5B, DPRXP1, CLHC1, CRIPTOP6, GAPDHP39, GPR75, AC073069.2, RP11-731J8.1, TEDDM1, SYCP1, RPL5P4, RP11-487E1.2, RP13-15M17.1, NDUFB4P1, ZBTB8OSP1, RP11-551G24.2, GAPDHP49, TMEM14EP, AC007256.5, APOBEC4, YBX1P3,
VPS26BP1, RP11-454F8.2, ZCWPW2, TXNP6, AC140076.1, RPL18AP7, AL023875.1, ARMC8, RPL21P32, CYCSP4, GOLGB1, AC074367.1, AC097721.1, GABRB2, RP11-365D23.4, HSD3BP3, RP11-289A15.1, ELK4, NSUN3, SPDYA, GUSBP5, FLACC1, RP11-392O18.2, MTND4P23, LYG2,
HMGN1P8, DEFB122, RP11-624D20.1, UBE2V2P4, RP11-479F13.1, TPM3P7, CCDC39, PTTG2, RPL23AP30, MAB21L2, CCNJP2, RP11-641C17.4, PPP1R8P1, RP11-382D8.3, LAMTOR5P1, RP11-334A14.2, NPM1P39, SLC10A7, RP11-641C17.3, FTH1P3, RPL23AP17, VPS26AP1, RP11-479I16.2, MTND4P26, EDDM3CP,
RP11-537I16.2, RP11-384A12.1, PGAM1P6, GCNT1P3, PTGES3P2, RP11-739N20.3, LHX4, RP11-272L13.4, SETD2, RP11-466F5.3, STAM2, RP4-635A23.4, TSEN15P2, MRPS10P2, RP4-591B8.2, SETP12, MTND5P25, RP11-142L1.3, RP11-343H5.4, FCF1P8, RP11-366M4.11, FABP2, MRPL57P3, MTND5P16, RP11-211A18.2,
RPL23AP23, KLHL27, ACKR4, TACR1, TBCAP3, IL18RAP, GDI2P2, RPL21P23, MRPS18AP1, MTND2P23, GBP7, NUDT6, SERBP1P5, AC069063.1, MTCO1P46, RPL23AP36, RP4-700A9.1, AC016909.2, HSPBAP1, AL590235.1, SDHCP3, RP11-206F17.2, PABPC1P7, BANF1P4, ALMS1P1,
SLC2A3P2, RP1-206D15.5, P2RY14, HNRNPDLP2, SPATA12, RP11-203I2.2, TMPRSS11CP, SPMIP3, KLHL2P1, ZNF90P1, AC008074.5, MDH1B, AC019097.7, RP11-390G14.1, RP11-362F19.2, RP11-568K15.2, RP11-359H3.4, RP11-359I18.1, RBM44, AC016577.1, RP11-780M14.1, RP4-800M22.2, AC068724.1, RPL7L1P9

Transcription factor: ZNF852 (zinc finger protein 852)
